Transcription factor: NEUROG3 (neurogenin 3)
Species: Homo sapiens
Database: ChEA3 tissue library, hematopoietic
Content: genes co-expressed with the factor in samples of this tissue

Co-expressed genes (300):
HMX2, APOC2, HMX3, KIRREL2, RP11-350O14.18, MYBPH, DUSP5P1, OR8R1P, TIFAB, MTND6P21, LARP1P1, RP11-201K10.3, BARX1, PPP1R27, SHISA7, LAMP5, MTCO1P23, ZIC2, TSKS, JAG1, ONECUT2, ELOBP4, ATP5MC1P6, RP1-290F12.3, WNT6,
OR5M5P, RP11-213L8.1, NKD2, DUXAP2, SPIN4, PRAMEF13, YBEY, RP11-738O11.12, AC005609.2, SAPCD2P1, ENPP7P13, SUMO2P17, OR5B3, RP11-864G5.7, RP11-271K11.1, DYNLL1P5, KRTAP19-7, DEFB128, OR8B8, PIGCP2, PTCD2P1, PRELID2P1, RP4-597N16.1, MRPL45P1, PALS1,
GPR119, RP11-24M17.5, DLX5, GOLGA8N, KGD4, AL022344.2, OPN3, OR8B9P, FCAMR, MTCO2P23, KCNC3, AGAP14P, GABRA6, AP000936.5, PSMA8, KCNN2, KCNQ3, ANKRD63, RP11-578F21.6, ZNF587P1, IRX3, RPP25, ATRN, RP11-344N17.13, APOC4-APOC2,
GOLGA8J, AC124944.4, LPCAT1, KRT8P29, ITGAL, RP1-127L4.10, UQCRFS1P2, WNT10B, RNF224, HOXA13, BCL2L10, SP9, PLPPR3, ZCCHC3, HPD, TRMT112P7, RHBDL3, CTD-2575K13.6, RP11-693J15.3, ZBTB33, EXD3, CHI3L1, IGFALS, GSTM3P1, ASS1,
FEM1AP3, RP11-375D13.1, TUBB7P, EPB41L3, FOXH1, PITX1, FIBCD1, EEF1A1P5, MLLT1, RP11-510I6.3, RP11-38O23.3, CTD-3074O7.7, CTB-113I20.1, SDC2, ST3GAL3, LGR4, KIFC2, ADGRA2, KIAA0930, RP11-313I2.7, EIF4A3P1, ABCD2, RP11-5A19.5, OSER1, RP11-281B1.2,
GRIN2D, AHRR, STAC3, RP11-767C6.1, EPOP, PABPC1, CELSR3, CTBP2P2, CHRND, OR8A2P, RP11-108F13.2, ABT1P1, CTC-360J11.6, CCR2, EIF4A1, OR5AC4P, DLX1, EEF2, RET, HMGA1P8, UTF1, GJD3, ROM1, IGF1, ACTG1,
CTD-2011G17.1, NTSR1, SATB2, RP11-351I21.7, SOD3, CTD-2356P16.6, GS1-54N10.1, MOB1AP1, KB-1582A10.2, AC092162.2, OR8K4P, RP11-421H10.2, GOLGA8S, RP4-813F11.3, IGLJ4, LIMS4, ALDH7A1P2, IFNA22P, CTD-2314B22.2, PTGES3, CTD-2545G14.2, CTB-25J19.1, NTRK2, HORMAD1, RP11-476I15.5,
CLTCL1, RP6-24A23.6, TRAJ6, TGFBR3L, COPS8P3, DPPA2P2, FLRT1, CTD-2315A10.2, UNC93B1, ANXA4, U2AF2, LRRC52, DLX4, TMEM102, AC096664.2, TRBV6-8, BCL9, PPIA, RP11-86K22.1, GPR62, RP11-322A17.3, CBX8, TAAR2, GOLGA8Q, CACNA2D4,
CTD-2026G22.1, SEC14L5, YAP1, MARCHF5, RPL12P22, OR8B4, RP3-357I16.1, ADAT3, HSPE1P10, NDFIP2, ACTR2, CCAR2, SCDP1, PTBP1, RP11-374M1.9, P4HB, OR5M8, NF1P3, SSU72L6, TERF2, GOLGA8M, KATNBL1P2, SLC13A3, THUMPD3P1, ADGRL2,
LILRB4, SLC25A6P4, PDLIM1, LMNB2, RP11-380N8.6, SLC44A1, RPS9, C1QBP, HMGB3P18, TMEM190, RP11-453O22.1, NXF3, UNC5C, AC079987.2, MEF2D, RP11-316M21.9, BOP1, UMPS, SIRPB3P, MCM4, CHCHD2P1, PRPF19, AK2, REG1CP, MTX1,
KRT78, RP11-761N21.2, RP11-641D5.1, ACSM5, OR2J3, HCN2, ASS1P10, PREB, OR6N1, WBP1LP2, CRB1, LIMS3, SEPHS2, GRIP1, CTC-457E21.4, RP4-673D20.4, GNG13, CEBPA, RP11-472E5.3, NF1P5, EFL1P2, CTD-2228K2.1, KHSRP, HS6ST2, VSTM2B,
OR4A17P, ABHD17A, CHST4, SPMAP2L, TRIM51CP, CTC-535M15.1, FREY1, SYMPK, SUPT4H1P2, ERP29, AF186192.5, PGAM1, LLNLR-304A6.2, TEX14BP, DHX37, KLF16, RTL3, GOLGA8DP, RP11-571I18.2, LMNB1, PTPRN2, MCTS2, TOMM40, ASPNAT, SEMA3G
